microRNA set: regulation of mitotic cell cycle spindle assembly checkpoint (GO:0090266)
Species: Homo sapiens
Database: miEAA, GO Annotations indirect mature

microRNAs (125):
hsa-let-7a-2-3p, hsa-let-7a-5p, hsa-let-7b-5p, hsa-let-7c-5p, hsa-let-7d-5p, hsa-let-7e-5p, hsa-let-7f-5p, hsa-let-7g-3p, hsa-let-7g-5p, hsa-let-7i-5p, hsa-miR-101-3p, hsa-miR-1276, hsa-miR-1278, hsa-miR-129-5p, hsa-miR-1301-3p, hsa-miR-132-3p, hsa-miR-146a-5p, hsa-miR-149-5p, hsa-miR-152-5p, hsa-miR-182-3p, hsa-miR-183-5p, hsa-miR-1910-3p, hsa-miR-192-3p, hsa-miR-192-5p, hsa-miR-200c-3p,
hsa-miR-202-3p, hsa-miR-20a-5p, hsa-miR-212-3p, hsa-miR-215-5p, hsa-miR-218-1-3p, hsa-miR-22-5p, hsa-miR-24-3p, hsa-miR-2467-3p, hsa-miR-25-3p, hsa-miR-26b-5p, hsa-miR-3145-5p, hsa-miR-3160-3p, hsa-miR-3163, hsa-miR-3192-5p, hsa-miR-32-5p, hsa-miR-324-3p, hsa-miR-335-5p, hsa-miR-3612, hsa-miR-363-3p, hsa-miR-367-3p, hsa-miR-377-5p, hsa-miR-410-3p, hsa-miR-4257, hsa-miR-4260, hsa-miR-4275,
hsa-miR-4293, hsa-miR-4325, hsa-miR-4422, hsa-miR-4458, hsa-miR-4477a, hsa-miR-4487, hsa-miR-4500, hsa-miR-450a-2-3p, hsa-miR-4517, hsa-miR-455-3p, hsa-miR-4649-5p, hsa-miR-4659a-3p, hsa-miR-4659b-3p, hsa-miR-4678, hsa-miR-4709-5p, hsa-miR-4776-3p, hsa-miR-5002-5p, hsa-miR-508-5p, hsa-miR-541-3p, hsa-miR-548a-5p, hsa-miR-548ab, hsa-miR-548ad-5p, hsa-miR-548ae-5p, hsa-miR-548ak, hsa-miR-548am-5p,
hsa-miR-548ap-5p, hsa-miR-548aq-5p, hsa-miR-548ar-5p, hsa-miR-548as-5p, hsa-miR-548au-5p, hsa-miR-548ay-5p, hsa-miR-548az-5p, hsa-miR-548b-3p, hsa-miR-548b-5p, hsa-miR-548bb-5p, hsa-miR-548c-5p, hsa-miR-548d-5p, hsa-miR-548h-5p, hsa-miR-548i, hsa-miR-548j-5p, hsa-miR-548n, hsa-miR-548o-5p, hsa-miR-548t-5p, hsa-miR-548w, hsa-miR-548y, hsa-miR-5572, hsa-miR-558, hsa-miR-5583-3p, hsa-miR-5589-3p, hsa-miR-559,
hsa-miR-5683, hsa-miR-590-3p, hsa-miR-597-3p, hsa-miR-6086, hsa-miR-6089, hsa-miR-6134, hsa-miR-6499-3p, hsa-miR-650, hsa-miR-6511a-5p, hsa-miR-6512-3p, hsa-miR-6516-5p, hsa-miR-654-5p, hsa-miR-659-3p, hsa-miR-6720-5p, hsa-miR-6729-5p, hsa-miR-6762-5p, hsa-miR-6835-3p, hsa-miR-6845-5p, hsa-miR-6849-3p, hsa-miR-766-3p, hsa-miR-7703, hsa-miR-92a-3p, hsa-miR-92b-3p, hsa-miR-940, hsa-miR-98-5p
